Organism: Homo sapiens
Source: Harmonizome dataset Pathway Commons Protein-Protein Interactions
Set type: interacting protein
Association: protein-protein associations from low-throughput or high-throughput protein-protein interaction data
Measurement: association by data aggregation

Genes (25):
- RGS7BP (regulator of G protein signaling 7 binding protein)
- GNAT1 (G protein subunit alpha transducin 1)
- GNAI3 (G protein subunit alpha i3)
- UBC (ubiquitin C)
- PDE6B (phosphodiesterase 6B)
- GNA15 (G protein subunit alpha 15)
- RGS9BP (regulator of G protein signaling 9 binding protein)
- GNAT2 (G protein subunit alpha transducin 2)
- GNA11 (G protein subunit alpha 11)
- PDE6H (phosphodiesterase 6H)
- GNAQ (G protein subunit alpha q)
- PDE6C (phosphodiesterase 6C)
- PRKCA (protein kinase C alpha)
- PDE6G (phosphodiesterase 6G)
- GNAI2 (G protein subunit alpha i2)
- PRKCQ (protein kinase C theta)
- MLST8 (MTOR associated protein MLST8)
- GNA14 (G protein subunit alpha 14)
- HSP90AB1 (heat shock protein 90 alpha family class B member 1)
- GNAI1 (G protein subunit alpha i1)
- PDE6A (phosphodiesterase 6A)
- GNB5 (G protein subunit beta 5)
- GUCY2D (guanylate cyclase 2D, retinal)
- ADRB2 (adrenoceptor beta 2)
- GNAO1 (G protein subunit alpha o1)

Gene set: RGS9
regulator of G-protein signaling 9. This gene encodes a member of the RGS family of GTPase activating proteins that function in various signaling pathways by accelerating the deactivation of G proteins. This protein is anchored to photoreceptor membranes in retinal cells and deactivates G proteins in the rod and cone phototransduction cascades. Mutations in this gene result in bradyopsia. Multiple transcript variants encoding different isoforms have been found for this gene.[provided by RefSeq, Sep 2009] (NCBI Entrez Gene Database, 8787)
Link: http://www.ncbi.nlm.nih.gov/gene/8787
